Organism: Homo sapiens
Source: Harmonizome dataset HMDB Metabolites of Enzymes
Set type: metabolite
Association: protein-metabolite associations by manual literature curation
Measurement: association by literature curation

Genes (34):
APOA1, APOA4, APOA5, APOB, APOC3, APOE, CD36, CEL, CES1, CETP, CPT1A, CPT1B, CPT2, DGAT1, DGAT2, LIPA, LIPC, LIPE, LIPF, LIPG, LPL, MGLL, MOGAT1, MOGAT2, MOGAT3,
MTTP, P4HB, PLB1, PNLIP, PNLIPRP1, PNLIPRP2, PNPLA3, PNPLA4, SLC27A1

Gene list: TG(20:4(5Z,8Z,11Z,14Z)/22:1(13Z)/o-18:0)
Link: http://www.hmdb.ca/metabolites/HMDB54165
